# Congenital leukocyte adherence deficiency

Organism: Homo sapiens
Source: Enrichr library DisGeNET
Set type: genes associated with a disease
Resource: https://www.disgenet.org

Genes (11):
FERMT3, ITGAL, ITGB2, ITGAM, LAD1, FERMT2, FERMT1, ARHGEF1, LTBR, COL17A1, DLD
